# neuron projection fasciculation

Organism: Macaca mulatta
Source: Gene Ontology annotations
Aspect: biological process
Evidence codes: IEA electronic annotation

The collection of neuronal projections into a bundle of rods, known as a fascicle.

Genes annotated directly (1):
- EPHA4 (EPH receptor A4): involved in, IEA

Further genes annotated to more specific terms (8):
EPHB2, MEGF8, ARHGAP35, EPHB3, NCAM2, RTN4, CDK5R1, CRTAC1

Identifier: GO:0106030
Parent terms: is a neuron projection development
Child terms with annotated genes: axonal fasciculation (9)
